# regulation of microvillus assembly

Organism: Homo sapiens
Source: Gene Ontology annotations
Aspect: biological process
Evidence codes: IBA biological aspect of ancestor; IDA direct assay; IMP mutant phenotype; ISS sequence or structural similarity

A process that modulates the formation of a microvillus.

Genes annotated directly (3):
- ATP8B1 (ATPase phospholipid transporting 8B1): involved in, IMP PMID:20512993
- FSCN1 (fascin actin-bundling protein 1): involved in, IDA PMID:9571235
- PODXL (podocalyxin like): involved in, ISS; IBA

Further genes annotated to more specific terms (6):
- RAP1GAP (RAP1 GTPase activating protein)
- RAP2A (RAP2A, member of RAS oncogene family)
- RAPGEF2 (Rap guanine nucleotide exchange factor 2)
- RAPGEF6 (Rap guanine nucleotide exchange factor 6)
- STK26 (serine/threonine kinase 26)
- TNIK (TRAF2 and NCK interacting kinase)

Identifier: GO:0032534
Parent terms: is a regulation of microvillus organization; is a regulation of plasma membrane bounded cell projection assembly
Regulates: regulates microvillus assembly
Child terms with annotated genes: negative regulation of microvillus assembly (1); positive regulation of microvillus assembly (5)
